Organism: Homo sapiens
Source: Enrichr library DisGeNET
Set type: genes associated with a disease
Resource: https://www.disgenet.org

Genes (25):
- ADRB3 (adrenoceptor beta 3)
- ATL1 (atlastin GTPase 1)
- ATXN10 (ataxin 10)
- DAO (D-amino acid oxidase)
- DHRS2 (dehydrogenase/reductase 2)
- FA2H (fatty acid 2-hydroxylase)
- HSPD1 (heat shock protein family D (Hsp60) member 1)
- KIF5A (kinesin family member 5A)
- LMNB1 (lamin B1)
- LRIG2 (leucine rich repeats and immunoglobulin like domains 2)
- NIPA1 (NIPA magnesium transporter 1)
- NR4A2 (nuclear receptor subfamily 4 group A member 2)
- P2RX3 (purinergic receptor P2X 3)
- PINK1 (PTEN induced kinase 1)
- RTN2 (reticulon 2)
- SACS (sacsin molecular chaperone)
- SNAP25 (synaptosome associated protein 25)
- SNCA (synuclein alpha)
- SNCAIP (synuclein alpha interacting protein)
- SPAST (spastin)
- SPG11 (SPG11 vesicle trafficking associated, spatacsin)
- SPG7 (SPG7 matrix AAA peptidase subunit, paraplegin)
- TRPV4 (transient receptor potential cation channel subfamily V member 4)
- WASHC5 (WASH complex subunit 5)
- ZFYVE26 (zinc finger FYVE-type containing 26)

Gene list: Overactive bladder syndrome
